Organism: Arabidopsis thaliana
Source: Plant Cistrome DAP-seq (O'Malley et al. 2016) (part 1 of 2)
Assay: DAP-seq on PCR-amplified, unmethylated leaf genomic DNA
Peaks: 14253
Target rule: peak summit from 1,000 bp upstream to 200 bp downstream of the gene start

Genes with a peak near their start (3910):
4CL2, 4CL5, 5PTase12, A/N-InvA, AACT1, AAE14, AAH, AAP8, ABCA7, ABCB20, ABCB21, ABCB24, ABCB26, ABCB28, ABCB3, ABCC8, ABCG17, ABCG34, ABCG7, ABCG8, ABCI17, ABCI18, ABCI19, ABIL1, ABO3,
ABO5, ABR1, ACBP1, ACD2, ACD32.1, ACDO1, ACHT2, ACLA-3, ACO3, ACR11, ACR12, ACX2, ADG1, ADK, ADR1-L1, ADR1-L3, AER, AFP2, AGC2-1, AGL103, AGL26, AGL30, AGL46, AGL51, AGL75,
AGL8, AGL96, AGO1, AGO2, AGP10, AGP19, AGP5, AGP7, AGP9, AGT3, AHP5, AIG2L, AILP1, AKR2, ALB3, ALDH2C4, ALE2, ALF4, ALG3, ALP, ALPHA-VPE, AMI1, AMSH1, AMSH2, AMT1;2,
AMT1;3, ANK1, ANN5, ANT1, ANTR2, AP3, APD4, APG5, APK1A, APK4, APL1, APM1, APO4, APR2, APTX, APX6, AQI, ARA4, ARAD1, ARC5, ARD3, ARF17, ARI11, ARI15, ARI8,
ARIA, ARL, ARP5, ARP8, ARPN, ARR6, ARR9, ASD1, ASE1, ASG3, ASIL2, ASML2, ASPG1, ASPGA1, ASY1, AT1G01225, AT1G01230, AT1G01355, AT1G01660, AT1G01710, AT1G01725, AT1G01730, AT1G01760, AT1G01770, AT1G01800,
AT1G02020, AT1G02040, AT1G02110, AT1G02180, AT1G02190, AT1G02370, AT1G02410, AT1G02540, AT1G02550, AT1G02660, AT1G02670, AT1G02710, AT1G02810, AT1G03030, AT1G03140, AT1G03150, AT1G03260, AT1G03270, AT1G03440, AT1G03510, AT1G03520, AT1G03540, AT1G03670, AT1G03700, AT1G03810,
AT1G03940, AT1G04140, AT1G04230, AT1G04290, AT1G04340, AT1G04350, AT1G04420, AT1G04445, AT1G04500, AT1G04501, AT1G04670, AT1G04720, AT1G04778, AT1G04850, AT1G04910, AT1G04930, AT1G04945, AT1G04960, AT1G04990, AT1G05136, AT1G05270, AT1G05520, AT1G05785, AT1G05805, AT1G05860,
AT1G06000, AT1G06010, AT1G06020, AT1G06030, AT1G06240, AT1G06470, AT1G06510, AT1G06515, AT1G06860, AT1G07025, AT1G07080, AT1G07210, AT1G07310, AT1G07660, AT1G07728, AT1G07870, AT1G07920, AT1G07940, AT1G07970, AT1G07990, AT1G08005, AT1G08050, AT1G08160, AT1G08400, AT1G08410,
AT1G08592, AT1G08940, AT1G09110, AT1G09157, AT1G09290, AT1G09510, AT1G09575, AT1G09600, AT1G09660, AT1G09730, AT1G09800, AT1G09820, AT1G09920, AT1G10020, AT1G10090, AT1G10310, AT1G10385, AT1G10400, AT1G11145, AT1G11270, AT1G11320, AT1G11380, AT1G11480, AT1G11510, AT1G11520,
AT1G11592, AT1G11630, AT1G11640, AT1G11684, AT1G11880, AT1G11930, AT1G11990, AT1G12130, AT1G12150, AT1G12160, AT1G12451, AT1G12500, AT1G12600, AT1G12855, AT1G12870, AT1G13130, AT1G13230, AT1G13350, AT1G13460, AT1G13470, AT1G13755, AT1G14205, AT1G14345, AT1G14450, AT1G14490,
AT1G14549, AT1G14550, AT1G14642, AT1G14800, AT1G14950, AT1G15045, AT1G15165, AT1G15170, AT1G15200, AT1G15250, AT1G15260, AT1G15270, AT1G15405, AT1G15410, AT1G15470, AT1G15530, AT1G15650, AT1G15800, AT1G15810, AT1G15830, AT1G16350, AT1G16430, AT1G16500, AT1G16560, AT1G16740,
AT1G16850, AT1G16870, AT1G17330, AT1G17450, AT1G17520, AT1G17545, AT1G17570, AT1G17615, AT1G17640, AT1G17670, AT1G17970, AT1G18130, AT1G18270, AT1G18280, AT1G18335, AT1G18486, AT1G18560, AT1G18680, AT1G18770, AT1G18773, AT1G18871, AT1G19110, AT1G19490, AT1G19660, AT1G19680,
AT1G19840, AT1G19960, AT1G20070, AT1G20132, AT1G20225, AT1G20515, AT1G20810, AT1G20890, AT1G20970, AT1G21160, AT1G21326, AT1G21510, AT1G21530, AT1G21540, AT1G21610, AT1G21680, AT1G21975, AT1G22200, AT1G22403, AT1G22600, AT1G22860, AT1G22870, AT1G23040, AT1G23440, AT1G23710,
AT1G23780, AT1G24110, AT1G24130, AT1G24510, AT1G24530, AT1G24580, AT1G24610, AT1G25240, AT1G25300, AT1G25360, AT1G25375, AT1G25550, AT1G26090, AT1G26100, AT1G26200, AT1G26650, AT1G26660, AT1G26665, AT1G26900, AT1G27050, AT1G27060, AT1G27135, AT1G27150, AT1G27420, AT1G27461,
AT1G27470, AT1G27480, AT1G27530, AT1G27550, AT1G27640, AT1G27690, AT1G27750, AT1G27880, AT1G27890, AT1G27921, AT1G27990, AT1G28180, AT1G28610, AT1G28680, AT1G28685, AT1G29120, AT1G29357, AT1G29640, AT1G29710, AT1G29870, AT1G29880, AT1G30250, AT1G30580, AT1G30630, AT1G30640,
AT1G30750, AT1G30800, AT1G30870, AT1G30990, AT1G31150, AT1G31240, AT1G31750, AT1G31760, AT1G31960, AT1G32160, AT1G32172, AT1G32225, AT1G32290, AT1G32470, AT1G32580, AT1G32600, AT1G32710, AT1G32880, AT1G32950, AT1G33265, AT1G33330, AT1G33590, AT1G33925, AT1G34030, AT1G34040,
AT1G34050, AT1G34280, AT1G34420, AT1G34575, AT1G34580, AT1G34630, AT1G35430, AT1G35830, AT1G35900, AT1G36150, AT1G37000, AT1G43245, AT1G43415, AT1G43630, AT1G44478, AT1G44542, AT1G44740, AT1G44770, AT1G44780, AT1G44830, AT1G44920, AT1G44990, AT1G45150, AT1G45160, AT1G45165,
AT1G45207, AT1G45688, AT1G46554, AT1G47265, AT1G47340, AT1G47395, AT1G47497, AT1G47660, AT1G47770, AT1G48100, AT1G48180, AT1G48330, AT1G48405, AT1G48570, AT1G48580, AT1G48610, AT1G48750, AT1G48770, AT1G48800, AT1G48820, AT1G48960, AT1G48990, AT1G49140, AT1G49150, AT1G49330,
AT1G49850, AT1G50040, AT1G50190, AT1G50290, AT1G50450, AT1G50680, AT1G50740, AT1G50910, AT1G50980, AT1G51210, AT1G51350, AT1G51355, AT1G51540, AT1G51560, AT1G52325, AT1G52343, AT1G52347, AT1G52415, AT1G52510, AT1G52590, AT1G52600, AT1G52620, AT1G52630, AT1G52680, AT1G52860,
AT1G52870, AT1G53010, AT1G53025, AT1G53120, AT1G53163, AT1G53250, AT1G53325, AT1G53330, AT1G53540, AT1G53542, AT1G53550, AT1G53560, AT1G53660, AT1G53780, AT1G54050, AT1G54120, AT1G54215, AT1G54240, AT1G54355, AT1G54680, AT1G54860, AT1G54870, AT1G54930, AT1G55040, AT1G55090,
AT1G55265, AT1G55525, AT1G55590, AT1G55630, AT1G55760, AT1G55770, AT1G55820, AT1G55880, AT1G55890, AT1G56085, AT1G56090, AT1G56130, AT1G56145, AT1G56150, AT1G56180, AT1G56220, AT1G56420, AT1G56540, AT1G57590, AT1G58265, AT1G59570, AT1G59790, AT1G59885, AT1G59950, AT1G60080,
AT1G60095, AT1G60130, AT1G60200, AT1G60230, AT1G60380, AT1G60680, AT1G60750, AT1G60760, AT1G61255, AT1G61370, AT1G61410, AT1G61415, AT1G61920, AT1G61970, AT1G62181, AT1G62333, AT1G62420, AT1G62490, AT1G62760, AT1G62790, AT1G63240, AT1G63290, AT1G63570, AT1G63600, AT1G63860,
AT1G63980, AT1G64260, AT1G64583, AT1G64600, AT1G64618, AT1G65020, AT1G65030, AT1G65070, AT1G65080, AT1G65130, AT1G65140, AT1G65270, AT1G65720, AT1G66110, AT1G66180, AT1G66540, AT1G66850, AT1G67360, AT1G67365, AT1G67390, AT1G67400, AT1G67470, AT1G67540, AT1G67785, AT1G67792,
AT1G67855, AT1G67860, AT1G67870, AT1G67875, AT1G67900, AT1G68070, AT1G68080, AT1G68140, AT1G68360, AT1G68500, AT1G68526, AT1G68670, AT1G68862, AT1G69150, AT1G69350, AT1G69460, AT1G69470, AT1G69570, AT1G69800, AT1G69890, AT1G70420, AT1G70600, AT1G70620, AT1G70640, AT1G70720,
AT1G70740, AT1G71070, AT1G71180, AT1G71490, AT1G71530, AT1G71690, AT1G71740, AT1G71950, AT1G72020, AT1G72030, AT1G72100, AT1G72110, AT1G72120, AT1G72125, AT1G72190, AT1G72390, AT1G72530, AT1G72800, AT1G72810, AT1G72820, AT1G73110, AT1G73240, AT1G73320, AT1G73390, AT1G73560,
AT1G73570, AT1G73580, AT1G73875, AT1G73885, AT1G73980, AT1G74140, AT1G74240, AT1G74330, AT1G74360, AT1G74370, AT1G74448, AT1G74450, AT1G74830, AT1G74860, AT1G75000, AT1G75200, AT1G75210, AT1G75280, AT1G75335, AT1G75590, AT1G75730, AT1G75810, AT1G76020, AT1G76240, AT1G76290,
AT1G76360, AT1G76570, AT1G76600, AT1G76800, AT1G76880, AT1G76965, AT1G77020, AT1G77040, AT1G77170, AT1G77200, AT1G77260, AT1G77270, AT1G77280, AT1G77480, AT1G77570, AT1G77640, AT1G77770, AT1G77890, AT1G77932, AT1G78040, AT1G78060, AT1G78070, AT1G78110, AT1G78170, AT1G78230,
AT1G78265, AT1G78280, AT1G78450, AT1G78640, AT1G78910, AT1G78990, AT1G79030, AT1G79130, AT1G79160, AT1G79170, AT1G79290, AT1G79710, AT1G79780, AT1G79890, AT1G79915, AT1G80130, AT1G80170, AT1G80230, AT1G80530, AT1G80550, AT1G80555, AT1G80580, AT1G80910, AT2G01008, AT2G01010,
AT2G01020, AT2G01021, AT2G01023, AT2G01050, AT2G01275, AT2G01422, AT2G01440, AT2G01580, AT2G01630, AT2G01640, AT2G01680, AT2G01740, AT2G02023, AT2G02026, AT2G02030, AT2G02050, AT2G02061, AT2G02410, AT2G02610, AT2G02835, AT2G02840, AT2G03420, AT2G03740, AT2G03822, AT2G04090,
AT2G04395, AT2G04410, AT2G04420, AT2G04620, AT2G04740, AT2G05500, AT2G05752, AT2G05755, AT2G06500, AT2G06562, AT2G06845, AT2G06906, AT2G06908, AT2G06960, AT2G07687, AT2G07750, AT2G08986, AT2G09970, AT2G09990, AT2G10260, AT2G10450, AT2G10550, AT2G10920, AT2G10921, AT2G10950,
AT2G11623, AT2G11626, AT2G11890, AT2G12900, AT2G13125, AT2G13272, AT2G13422, AT2G13440, AT2G13547, AT2G13950, AT2G14000, AT2G14255, AT2G14288, AT2G14289, AT2G14520, AT2G14880, AT2G15000, AT2G15042, AT2G15320, AT2G15340, AT2G15610, AT2G15710, AT2G15770, AT2G15980, AT2G16018,
AT2G16020, AT2G16245, AT2G16340, AT2G16365, AT2G16586, AT2G16760, AT2G16890, AT2G16980, AT2G17140, AT2G17670, AT2G17695, AT2G18090, AT2G18190, AT2G18193, AT2G18240, AT2G18465, AT2G18520, AT2G19410, AT2G19680, AT2G20142, AT2G20170, AT2G20210, AT2G20250, AT2G20270, AT2G20360,
AT2G20420, AT2G20670, AT2G20710, AT2G20870, AT2G20920, AT2G21030, AT2G21040, AT2G21045, AT2G21220, AT2G21290, AT2G21350, AT2G21360, AT2G21480, AT2G21510, AT2G21690, AT2G21700, AT2G21760, AT2G21810, AT2G21960, AT2G21980, AT2G22088, AT2G22145, AT2G22241, AT2G22610, AT2G22880,
AT2G22890, AT2G23067, AT2G23118, AT2G23120, AT2G23160, AT2G23171, AT2G23200, AT2G23210, AT2G23230, AT2G23348, AT2G23400, AT2G23890, AT2G24320, AT2G24460, AT2G24513, AT2G24545, AT2G24550, AT2G24592, AT2G25130, AT2G25260, AT2G25310, AT2G25320, AT2G25330, AT2G25610, AT2G25650,
AT2G25737, AT2G25760, AT2G25800, AT2G25870, AT2G25920, AT2G26050, AT2G26160, AT2G26511, AT2G27130, AT2G27260, AT2G27330, AT2G27340, AT2G27390, AT2G27480, AT2G27660, AT2G27940, AT2G28105, AT2G28426, AT2G28480, AT2G28490, AT2G28720, AT2G28790, AT2G28940, AT2G28990, AT2G29065,
AT2G29260, AT2G29430, AT2G29500, AT2G29510, AT2G29628, AT2G29770, AT2G29780, AT2G29800, AT2G29810, AT2G29820, AT2G30000, AT2G30060, AT2G30105, AT2G30150, AT2G30180, AT2G30270, AT2G30560, AT2G30760, AT2G30766, AT2G31290, AT2G31560, AT2G31600, AT2G31610, AT2G31690, AT2G31740,
AT2G31920, AT2G31945, AT2G31985, AT2G31990, AT2G32050, AT2G32090, AT2G32220, AT2G32340, AT2G32360, AT2G32905, AT2G32910, AT2G33220, AT2G33260, AT2G33430, AT2G33435, AT2G33490, AT2G33550, AT2G33640, AT2G33680, AT2G33690, AT2G33845, AT2G33847, AT2G33855, AT2G34340, AT2G34355,
AT2G34580, AT2G34585, AT2G34740, AT2G35450, AT2G35460, AT2G35480, AT2G35580, AT2G35605, AT2G35615, AT2G35637, AT2G35795, AT2G35820, AT2G35840, AT2G35880, AT2G35920, AT2G36030, AT2G36090, AT2G36130, AT2G36200, AT2G36261, AT2G36300, AT2G36360, AT2G36370, AT2G36510, AT2G36560,
AT2G36570, AT2G36950, AT2G37140, AT2G37195, AT2G37240, AT2G37310, AT2G37320, AT2G37530, AT2G37580, AT2G37585, AT2G37660, AT2G37780, AT2G37810, AT2G37840, AT2G38010, AT2G38365, AT2G38450, AT2G38510, AT2G38544, AT2G38840, AT2G39000, AT2G39170, AT2G39390, AT2G39400, AT2G39430,
AT2G39500, AT2G39580, AT2G39670, AT2G39725, AT2G39782, AT2G39790, AT2G39851, AT2G39865, AT2G39870, AT2G40050, AT2G40280, AT2G40310, AT2G40430, AT2G40480, AT2G40600, AT2G40620, AT2G40700, AT2G40710, AT2G40711, AT2G40780, AT2G40990, AT2G41020, AT2G41130, AT2G41178, AT2G41190,
AT2G41250, AT2G41342, AT2G41360, AT2G41600, AT2G41610, AT2G41710, AT2G41750, AT2G41760, AT2G41840, AT2G41945, AT2G41950, AT2G42020, AT2G42040, AT2G42150, AT2G42240, AT2G42365, AT2G42390, AT2G42750, AT2G42770, AT2G42780, AT2G42910, AT2G42955, AT2G42975, AT2G43030, AT2G43090,
AT2G43110, AT2G43120, AT2G43140, AT2G43240, AT2G43261, AT2G43300, AT2G43390, AT2G43480, AT2G43500, AT2G43800, AT2G44020, AT2G44030, AT2G44065, AT2G44255, AT2G44300, AT2G44304, AT2G44310, AT2G44410, AT2G44700, AT2G44730, AT2G44735, AT2G44800, AT2G44860, AT2G44940, AT2G45060,
AT2G45290, AT2G45406, AT2G45590, AT2G45700, AT2G45710, AT2G45720, AT2G46120, AT2G46160, AT2G46200, AT2G46230, AT2G46290, AT2G46300, AT2G46308, AT2G46375, AT2G46630, AT2G46670, AT2G46810, AT2G46850, AT2G46995, AT2G47010, AT2G47115, AT2G47200, AT2G47210, AT2G47330, AT2G47340,
AT2G47350, AT2G47370, AT2G47380, AT2G47390, AT2G47530, AT2G47640, AT2G47670, AT2G47710, AT2G47720, AT2G47740, AT2G47780, AT2G47830, AT2G47844, AT2G47850, AT2G47960, AT2G48000, AT2G48075, AT2G48080, AT2G48130, AT3G01010, AT3G01015, AT3G01060, AT3G01085, AT3G01160, AT3G01170,
AT3G01210, AT3G01340, AT3G01520, AT3G01570, AT3G01572, AT3G01705, AT3G01720, AT3G01730, AT3G01830, AT3G01850, AT3G01860, AT3G01940, AT3G01950, AT3G01961, AT3G02060, AT3G02070, AT3G02080, AT3G02120, AT3G02125, AT3G02370, AT3G02390, AT3G02420, AT3G02430, AT3G02510, AT3G02630,
AT3G02645, AT3G02700, AT3G02760, AT3G02960, AT3G03080, AT3G03100, AT3G03130, AT3G03140, AT3G03150, AT3G03180, AT3G03280, AT3G03290, AT3G03410, AT3G03420, AT3G03440, AT3G03610, AT3G03790, AT3G03890, AT3G03920, AT3G04320, AT3G04330, AT3G04525, AT3G04590, AT3G04650, AT3G04732,
AT3G04970, AT3G05080, AT3G05155, AT3G05260, AT3G05510, AT3G05550, AT3G05600, AT3G05725, AT3G05990, AT3G06070, AT3G06142, AT3G06180, AT3G06320, AT3G06440, AT3G06520, AT3G06545, AT3G06590, AT3G06750, AT3G06890, AT3G06962, AT3G07150, AT3G07215, AT3G07250, AT3G07260, AT3G07273,
AT3G07440, AT3G07510, AT3G07540, AT3G07760, AT3G07850, AT3G07860, AT3G07910, AT3G07950, AT3G08670, AT3G08780, AT3G08790, AT3G08810, AT3G08820, AT3G09010, AT3G09060, AT3G09080, AT3G09280, AT3G09360, AT3G09480, AT3G09550, AT3G09580, AT3G09585, AT3G09630, AT3G09690, AT3G09700,
AT3G09860, AT3G10060, AT3G10350, AT3G10510, AT3G10526, AT3G10580, AT3G10680, AT3G10750, AT3G11060, AT3G11070, AT3G11100, AT3G11110, AT3G11120, AT3G11150, AT3G11395, AT3G11450, AT3G11530, AT3G11560, AT3G11580, AT3G11640, AT3G11780, AT3G11800, AT3G11825, AT3G11830, AT3G11950,
AT3G11960, AT3G12130, AT3G12290, AT3G12370, AT3G12410, AT3G12440, AT3G12460, AT3G12470, AT3G12502, AT3G12545, AT3G12590, AT3G12650, AT3G12870, AT3G12955, AT3G13180, AT3G13223, AT3G13224, AT3G13227, AT3G13280, AT3G13335, AT3G13340, AT3G13510, AT3G13525, AT3G13980, AT3G14160,
AT3G14670, AT3G14880, AT3G14910, AT3G15111, AT3G15180, AT3G15251, AT3G15290, AT3G15520, AT3G15780, AT3G15860, AT3G15870, AT3G15940, AT3G16117, AT3G16120, AT3G16280, AT3G16300, AT3G16350, AT3G16660, AT3G16750, AT3G16780, AT3G16990, AT3G17020, AT3G17130, AT3G17152, AT3G17280,
AT3G17350, AT3G17550, AT3G17560, AT3G17920, AT3G17940, AT3G17950, AT3G18190, AT3G18280, AT3G18291, AT3G18300, AT3G18350, AT3G18360, AT3G18362, AT3G18535, AT3G18779, AT3G18860, AT3G19002, AT3G19120, AT3G19235, AT3G19274, AT3G19630, AT3G19895, AT3G19920, AT3G20170, AT3G20555,
AT3G20690, AT3G20760, AT3G20898, AT3G21140, AT3G21215, AT3G21290, AT3G21300, AT3G21320, AT3G21351, AT3G21460, AT3G21540, AT3G21600, AT3G21610, AT3G21755, AT3G21781, AT3G21805, AT3G21945, AT3G22070, AT3G22100, AT3G22121, AT3G22235, AT3G22250, AT3G22410, AT3G22450, AT3G22510,
AT3G22560, AT3G22670, AT3G22690, AT3G22723, AT3G22770, AT3G23060, AT3G23080, AT3G23460, AT3G23620, AT3G23700, AT3G23750, AT3G23940, AT3G24060, AT3G24110, AT3G24150, AT3G24180, AT3G24190, AT3G24230, AT3G24480, AT3G24516, AT3G24517, AT3G24518, AT3G24600, AT3G24690, AT3G24710,
AT3G24760, AT3G24780, AT3G24820, AT3G24830, AT3G24860, AT3G25160, AT3G25210, AT3G25290, AT3G25400, AT3G25719, AT3G25720, AT3G25855, AT3G25990, AT3G26110, AT3G26115, AT3G26130, AT3G26235, AT3G26350, AT3G26360, AT3G26580, AT3G27180, AT3G27360, AT3G27400, AT3G27420, AT3G27480,
AT3G27680, AT3G27845, AT3G27884, AT3G28040, AT3G28140, AT3G28193, AT3G28200, AT3G28320, AT3G28330, AT3G28430, AT3G28490, AT3G28510, AT3G28590, AT3G28674, AT3G28720, AT3G28900, AT3G29010, AT3G29033, AT3G29075, AT3G29110, AT3G29230, AT3G29240, AT3G29300, AT3G29305, AT3G29310,
AT3G29750, AT3G30160, AT3G30200, AT3G30370, AT3G31950, AT3G32160, AT3G32180, AT3G32200, AT3G32896, AT3G32905, AT3G32940, AT3G41761, AT3G41762, AT3G41768, AT3G41979, AT3G42060, AT3G42148, AT3G42150, AT3G42160, AT3G42380, AT3G42630, AT3G42660, AT3G42970, AT3G43250, AT3G43280,
AT3G43290, AT3G43430, AT3G43583, AT3G43940, AT3G44050, AT3G44140, AT3G44180, AT3G44190, AT3G44261, AT3G44370, AT3G44400, AT3G44610, AT3G44704, AT3G44770, AT3G44950, AT3G45050, AT3G45510, AT3G45560, AT3G45820, AT3G45830, AT3G45950, AT3G45955, AT3G46050, AT3G46470, AT3G46570,
AT3G46750, AT3G46890, AT3G47170, AT3G47610, AT3G47830, AT3G48020, AT3G48237, AT3G48240, AT3G48298, AT3G48400, AT3G48460, AT3G48550, AT3G48860, AT3G49140, AT3G49190, AT3G49420, AT3G49460, AT3G49645, AT3G49820, AT3G49830, AT3G50140, AT3G50180, AT3G50230, AT3G50370, AT3G50570,
AT3G50650, AT3G50651, AT3G50685, AT3G50835, AT3G50895, AT3G51000, AT3G51200, AT3G51330, AT3G51340, AT3G51470, AT3G51890, AT3G51930, AT3G51980, AT3G51990, AT3G52040, AT3G52060, AT3G52070, AT3G52072, AT3G52130, AT3G52302, AT3G52440, AT3G52460, AT3G52480, AT3G52520, AT3G52550,
AT3G52730, AT3G52765, AT3G52860, AT3G52900, AT3G52905, AT3G53270, AT3G53320, AT3G53330, AT3G53370, AT3G53380, AT3G53390, AT3G53400, AT3G53402, AT3G53440, AT3G53630, AT3G53690, AT3G53830, AT3G54190, AT3G54510, AT3G54625, AT3G54680, AT3G54910, AT3G55070, AT3G55080, AT3G55140,
AT3G55680, AT3G55690, AT3G55710, AT3G55790, AT3G55795, AT3G55840, AT3G56020, AT3G56080, AT3G56120, AT3G56140, AT3G56250, AT3G56550, AT3G56600, AT3G56750, AT3G56760, AT3G56770, AT3G56830, AT3G56870, AT3G57020, AT3G57370, AT3G57490, AT3G57540, AT3G57570, AT3G57958, AT3G57960,
AT3G57970, AT3G57980, AT3G58260, AT3G58320, AT3G58440, AT3G58450, AT3G58530, AT3G58640, AT3G58660, AT3G58860, AT3G59270, AT3G59330, AT3G59765, AT3G59845, AT3G60075, AT3G60420, AT3G60440, AT3G60450, AT3G60480, AT3G60490, AT3G60510, AT3G60730, AT3G60790, AT3G60897, AT3G61260,
AT3G61540, AT3G61715, AT3G61723, AT3G61750, AT3G61755, AT3G61825, AT3G62097, AT3G62200, AT3G62240, AT3G62245, AT3G62320, AT3G62360, AT3G62422, AT3G62710, AT3G62850, AT3G62860, AT3G62988, AT3G62990, AT3G63020, AT3G63095, AT3G63233, AT3G63290, AT3G63360, AT3G63400, AT3G63510,
AT4G00005, AT4G00040, AT4G00085, AT4G00130, AT4G00165, AT4G00520, AT4G00610, AT4G00752, AT4G00893, AT4G00895, AT4G00905, AT4G01030, AT4G01150, AT4G01670, AT4G01671, AT4G01810, AT4G01860, AT4G01865, AT4G01870, AT4G01890, AT4G01925, AT4G01985, AT4G02040, AT4G02120, AT4G02210,
AT4G02250, AT4G02320, AT4G02340, AT4G02450, AT4G02620, AT4G02655, AT4G02740, AT4G02760, AT4G02940, AT4G03150, AT4G03505, AT4G03565, AT4G03610, AT4G04370, AT4G04730, AT4G05150, AT4G05220, AT4G05430, AT4G05470, AT4G05497, AT4G06490, AT4G06526, AT4G06534, AT4G06583, AT4G06639,
AT4G06701, AT4G07950, AT4G08210, AT4G08250, AT4G08455, AT4G08550, AT4G08630, AT4G08730, AT4G08760, AT4G08868, AT4G09440, AT4G09520, AT4G09587, AT4G09630, AT4G09649, AT4G10490, AT4G10500, AT4G10800, AT4G10815, AT4G10940, AT4G11210, AT4G11270, AT4G11320, AT4G11350, AT4G11355,
AT4G11410, AT4G11730, AT4G11800, AT4G11870, AT4G11930, AT4G11985, AT4G11990, AT4G12190, AT4G12280, AT4G12290, AT4G12382, AT4G12640, AT4G12700, AT4G12830, AT4G13010, AT4G13030, AT4G13180, AT4G13270, AT4G13490, AT4G13600, AT4G13630, AT4G13730, AT4G13860, AT4G14020, AT4G14050,
AT4G14090, AT4G14096, AT4G14100, AT4G14160, AT4G14170, AT4G14315, AT4G14360, AT4G14490, AT4G14500, AT4G14530, AT4G14600, AT4G14695, AT4G14805, AT4G14840, AT4G14900, AT4G15010, AT4G15020, AT4G15120, AT4G15460, AT4G15475, AT4G15520, AT4G15715, AT4G15740, AT4G15750, AT4G15830

Regulon: AHBP-1B binding targets
Family: bZIP
Product: bZIP transcription factor family protein
GEO sample: GSM1925781
